Narrow nasal tip
Homo sapiens, Human Phenotype Ontology gene annotations

Decrease in width of the nasal tip.

Identifier: HP:0011832
Synonyms: Narrow tip of nose; Nasal tip, narrow; Nasal tip, pinched; Pinched nasal tip; Pinched tip of nose; Thin nasal tip
Parent terms: is a Abnormal nasal tip morphology

Genes with this phenotype in their diseases (3):
- KDM1A (lysine demethylase 1A): Palatal anomalies-widely spaced teeth-facial dysmorphism-developmental delay syndrome (ORPHA:477993, occasional)
- LMNA (lamin A/C): Hutchinson-Gilford progeria syndrome (ORPHA:740, frequent)
- ZMPSTE24 (zinc metallopeptidase STE24): Hutchinson-Gilford progeria syndrome (ORPHA:740, frequent)
